# VSDFDBFDDFHD

Organism: Homo sapiens
Source: Enrichr library Enrichr Users Contributed Lists 2020
Set type: gene lists contributed by users
Resource: https://maayanlab.cloud/Enrichr

Genes (659):
ABAT, ABCA12, ABCC5, ABCF3, ACAT2, ACBD3, ACER3, ACSS2, ADAMTS15, ADI1, AEN, AFG3L1P, AGAP1, AGFG1, AGL, AHCTF1, AIFM1, AJAP1, AK2, ALOXE3, AMIGO3, ANAPC1, ANGEL1, ANK3, ANKRD2,
ANKRD22, ANKRD27, ANKRD49, ANKRD50, ANKZF1, ANTXR2, ANXA4, ARFGAP2, ARHGAP17, ARHGAP25, ARHGEF26, ARID1A, ASAP2, ASAP3, ASCC3, ATAD3A, ATAD3B, ATAD3C, ATF6, ATG14, ATG4D, ATL2, ATP6V0A1, ATP6V1D, ATP7A,
AXIN1, BAP1, BAZ1B, BBIP1, BCL2L2, BIN3, BIRC6, BNIP3, BOP1, BRD2, BUB3, C1GALT1, CABYR, CALM3, CAMK2D, CARM1, CASP7, CCDC43, CCNB1, CCND1, CCNI, CD63, CDA, CDC50A, CDH13,
CDH24, CDK1, CDK12, CDK2, CDK4, CDK6, CDKAL1, CDR1, CEACAM1, CEACAM5, CEACAM6, CEACAM7, CEP120, CEP152, CEP290, CEP78, CERS6, CHAC1, CHD9, CIT, CKAP2L, CLASP1, CLIP1, CLIP4, CLPTM1L,
CLSTN1, CLTA, CLTC, CMTM7, CNEP1R1, COX15, CPA4, CRCT1, CREBBP, CSNK1D, CSPP1, CSRNP2, CSTF2T, CUL4B, CUTC, CXCL1, CXCL16, CXCL2, CXCL3, CXXC1, CYB5R4, DBT, DDX19A, DENND2D, DERL1,
DESI2, DIABLO, DIAPH2, DIAPH3, DIP2A, DMAP1, DNAJA2, DNAJC11, DNLZ, DOCK1, DOCK11, DOCK5, DOCK6, DR1, DRAM1, DST, DUS4L, DUSP4, DYM, DYNLL1, E2F1, E2F4, ECHDC1, EDN1, EFNB2,
EFR3B, EIF2AK3, EIF2AK4, EIF2B2, EIF4G1, EIF4G3, EIF4H, ELAVL1, ELF1, EMC2, EMC3, EMP1, ENC1, ENOX2, ENTPD3, EPC2, EPHA1, EPO, ERCC3, ERI3, ERMAP, ESCO1, ESCO2, ESRP1, ETF1,
EXOC4, EXOC6B, EXOG, EXT1, FAAH, FADD, FADS2, FAM117B, FAM3A, FAM89B, FAR1, FAS, FAXC, FBXL17, FBXO42, FBXO7, FDFT1, FECH, FERMT1, FGF2, FGFR3, FH, FIS1, FLOT1, FMR1,
FNTA, FOS, FOXE1, FOXN3, FUS, GAPVD1, GCAT, GET4, GFM2, GINS2, GIPC1, GJB2, GJB5, GLE1, GLG1, GMDS, GNB4, GPATCH3, GPRC5A, GPSM2, GRHL3, GSS, GTPBP10, GTPBP8, HADHB,
HEATR1, HEG1, HELZ, HERC1, HIPK2, HMMR, HNRNPL, HNRNPU, HOOK3, HOTAIRM1, HOXA1, HOXA5, HSBP1L1, HTR7, HTRA2, IER3, IER5L, IFI35, IFT122, IFT46, IFT88, IGF1R, IGSF9, IL4R, IMP3,
INCENP, ING4, INO80D, INPP4B, IQGAP3, IRF6, ISG20L2, ITCH, ITPKC, KAT5, KAT6A, KCNG2, KDM1B, KIAA0040, KIAA0586, KIAA1671, KIF11, KIF24, KLK5, KLK6, KLK7, KRT1, KRT15, KRTCAP2, LAMA3,
LAMB2, LANCL3, LAPTM4B, LCE1B, LCE1C, LCE1E, LCN2, LENG9, LGALS3BP, LIG1, LPAR2, LRBA, LRRC41, LTA4H, LTBP1, LTBR, LYAR, MACF1, MAGI3, MAK16, MAML2, MAP3K4, MAP3K6, MAP3K7, MAPDA,
MB21D2, MCM3, MCTP2, MED12, MED13L, METRNL, MIB1, MICA, MICB, MIR187, MIR221, MIR331, MIR424, MIR99B, MKI67, MKS1, MLEC, MMP10, MMP14, MOCOS, MORC2, MPHOSPH6, MPLKIP, MPZL2, MRPL4,
MRPS31, MRPS33, MSL2, MSRB2, MTHFD2L, MTO1, MTX2, MXRA7, MYADM, MYCBP2, MYO10, MYO1E, MYO9B, MYSM1, NAA15, NAIF1, NBEAL1, NBR1, NCAPD2, NCKAP5, NCLN, NCOR1, NDUFA13, NDUFA3, NET1,
NF1, NGRN, NHEJ1, NHSL1, NIN, NIPA2, NMI, NOL11, NOL6, NOMO1, NOMO2, NOMO3, NOP16, NOP56, NPRL3, NRF1, NSUN5, NSUN5P2, NUDT15, NUF2, NUP155, NUP88, ODC1, OGT, OPLAH,
ORC2, OSBPL6, OSBPL9, OTUD5, OXCT1, OXSR1, PAF1, PAG1, PAK1IP1, PAN3, PARP9, PBX2, PDE8A, PDGFB, PDK1, PDLIM5, PDRG1, PDSS1, PDXP, PELI1, PEMT, PEPD, PEX16, PFKFB4, PGAP3,
PHGDH, PIGY, PISD, PITPNM3, PLA2G4E, PLA2G7, PLAU, PLP2, PNISR, PNO1, PNPT1, POLA1, POLDIP3, POLQ, POT1, PPCS, PPIE, PPIP5K1, PPME1, PPP1R18, PPP2CA, PPP2R1A, PPP2R5A, PPP2R5D, PPP3CB,
PPP4R1, PPT1, PRCC, PRMT3, PROM2, PRPF40B, PRPF8, PSG1, PSG3, PSG4, PSG6, PSG7, PSG8, PSG9, PSIP1, PSMC4, PSMD14, PSMD2, PSPC1, PTGES3, PTGFRN, PTP4A2, PTPN1, PTPN13, PTPN18,
PTPRG, PUSL1, PVR, R3HDM1, RABGEF1, RAE1, RALGAPA1, RALGAPA2, RANBP9, RAPGEF1, RASA3, RASSF3, RASSF6, RB1, RBBP6, RBM28, RBMS3, REPS1, RERE, RFC4, RHOB, RIC8B, RIN1, RINT1, RND3,
RNF128, RNF4, RNMT, RNPEPL1, RPL19, RPL21, RPL27, RPL30, RPL34, RPL37, RPLP0, RPLP0P6, RPS18, RPS24, RPS27, RPTN, RPUSD4, RRM1, RRP1B, RRP36, RUMY1, RUMY2, RUMY3, RUMY4, S100A14,
SAFB, SAMHD1, SAP18, SBNO1, SCRN2, SEC23B, SECISBP2, SEH1L, SERPINB1, SERPINB13, SERPINE1, SERTAD3, SESN2, SETD1A, SETD3, SETMAR, SF3A1, SGK1, SH2B1, SH3GLB1, SHANK3, SHB, SIN3B, SLC10A7, SLC11A2,
SLC16A13, SLC16A9, SLC25A17, SLC25A32, SLC25A4, SLC38A6, SLC3A2, SLC43A3, SLC4A11, SLC4A1AP, SLC75A1, SLIT2, SLTM, SMARCC1, SMC1A, SMC6, SMCHD1, SMS, SNAPIN, SNRNP27, SNRPN, SNURF, SNX5, SNX9, SOX13,
SPECC1, SPNS1, SPRYD4, SPTAN1, SPTLC3, SPTSSA, SRP14, SRSF1, SS18, SSBP3, STIL, SUFU, SUGP1, SUMO2, SUPV3L1, SYNE2, SYNPO, TADA3, TANC2, TAOK2, TAP2, TECR, TFPI2, THBS2, THOC7,
THSD1, TIFA, TIMM10, TIMMDC1, TIMP3, TJP2, TMEM120A, TMEM135, TMEM181, TMEM205, TMEM38B, TMEM59, TMOD2, TNFAIP1, TNFRSF10A, TNFRSF10B, TNFRSF10C, TNFRSF10D, TNFRSF12A, TNKS2, TOMM7, TOP2B, TOX4, TP53INP1, TPP2,
TPR, TPX2, TRAFD1, TRAM1, TRAPPC5, TRBV23-1, TRIML2, TRMT1L, TSFM, TSLIG1, TSPAN2, TSTD1, TTC23, TYW3, UBA1, ULK2, URI1, USP12, USP22, VGLL3, VIPR1, VPS26A, VPS37A, VSTM2L, WDFY1,
WDFY3, WDHD1, WDR36, WDR46, WDR62, WDR83OS, WDTC1, WNK1, WNT5A, WRN, WSB2, WWC1, WWTR1, YIF1B, YWHAB, ZFAND3, ZFAND4, ZFAT, ZFP62, ZKSCAN2, ZNF146, ZNF267, ZNF274, ZNF292, ZNF532,
ZNF777, ZNF780A, ZNF780B, ZNF836, ZNF841, ZNRF2, ZRANB2, ZWINT, ZYG11B
